MAP3K19 human kinase ARCHS4 coexpression
Homo sapiens, Enrichr library ARCHS4 Kinases Coexp

Set type: genes whose expression correlates most with the named gene across public RNA-seq samples
Resource: http://amp.pharm.mssm.edu/archs4

Genes (299):
ERICH3 CFAP43 IQUB DZIP1L MARCHF10 SPEF1 LRRC46 LRRC18 TEKT1 DNAI4 CFAP184 RABL2A CIBAR2 RAB36 PLEKHG7 NWD1 CYP4B1 CFAP65 AK7 FANK1 DNAH2 DRC3 CAPN9 DLEC1 FAM187A
CFAP46 IFT172 DYNLRB2 ZMYND10 RP11-467J12.4 CFAP276 H4C6 ST6GALNAC2 SPAG1 DNAAF3 PACRG AGBL2 HS3ST6 MS4A8 CFAP99 SCGB3A1 DHRS9 SLPI SCGB1A1 TMEM67 SLC44A4 AMY1C ALDH3A1 MDH1B ODAD4
TJP3 CIMAP3 CIMAP1B CLXN CCDC17 CFAP61 ECT2L FRMPD2B DYNLT5 CIMIP1 TSPAN19 CFAP263 TUBB4B TTLL9 NME5 DNAH11 LRRC10B FRMPD2 BBOF1 TTC21A ZBBX DNAH5 DNAAF11 SPAG17 PIH1D2
MAPK15 VWA3A CFAP144 DRC2 SPMIP6 UBXN10 CCDC40 ECRG4 TPPP3 CCDC78 ARMC2 TRPV4 IQCE RSPH10B LIAT1 ALOX15 LRTOMT ENKUR NEK11 ODAD2 CCDC146 NSUN7 WFDC6 C1orf87 DTHD1
TUBA4B DNAAF1 C7orf57 FSIP1 CFAP52 RP11-569D9.5 ADGB MROH9 CDHR4 HOATZ DNAH1 CC2D2A LDLRAD1 PPIL6 SPATS1 TMEM231 VWA3B ARMC3 DRC11 CFAP300 DNAH3 CFAP95 AXDND1 CFAP54 NHLRC4
DRC9 CFAP90 CFAP206 MSMB CFAP73 ATP2C2 DRC10 LOC102723475 SAXO2 C22orf15 DNAH7 DNAH10 HYDIN CIMIP2B DAW1 SPATA18 SPAG8 MLF1 SPAG16 PIERCE1 EFHC1 CNGA4 DNAH12 BPIFA1 LRRC71
CCDC60 CAPSL ROPN1L CCDC180 WNT9A FHAD1 MUC5AC DNAI1 CFAP53 TTLL10 CFAP157 CFAP141 WDR49 CROCC MUC4 SPA17 DNAI2 TTC29 MORN5 TSPAN1 GAS2L2 MUC20 BAIAP3 DNAI3 ADH7
RP1 DNAAF8 SAXO4 KIF19 RGS22 KATNIP CFAP44 ODAD1 TMPRSS4 RSPH10B2 SPAG6 SPEF2 CFAP47 C6orf118 GSTA2 EFHB AK8 MUC15 FOXJ1 DUOX1 CETN2 PSENEN RIBC1 DNAH6 CCDC190
CFAP126 BPIFB1 FBXL13 AQP5 CRACDL C11orf16 AGR3 RSPH1 ANKRD66 ANKMY1 LRRIQ1 DRC1 CLIC6 DYDC2 CR392000.1 TEKT4 ODAD3 CLMN WFDC2 CYP2B7P SLC22A4 SERPINB11 DCDC2B PRR15 PPP1R42
PRR29 TMEM190 PRDX5 ELF3 TEX26 ABCA13 RSPH4A DNAAF19 PSCA OMG CXCL17 RRAD TEKT2 ZNF474 DNAI7 CHST9 LRRC9 SRD5A2 CD164L2 WDR38 LRRC56 DNAAF6 DRC7 TMEM232 PLEKHS1
CDHR3 FAM229B CAPS LRRC43 CFAP91 CCDC39 AKAP14 CFAP57 CFAP100 LRRC23 IL5RA CYP2F1 TSNAXIP1 FAM216B CCDC187 C11orf97 FAM81B TMC4 ALDH3B1 DNAJA4 APOBEC4 AQP3 CCDC89 CDS1 CATSPERD
CCDC170 CFAP161 NEK10 CSPP1 CROCC2 NPHP1 CCDC33 STOML3 RABL2B CABCOCO1 TOGARAM2 CFAP45 ANKUB1 CFAP77 IFT140 ZDHHC1 CFAP221 SNTN HIPK3 CELSR1 CACNG6 DNALI1 CFAP70 AC026348.1
